Gene list: Ski complex
Species: Homo sapiens
Database: Enrichr library Jensen COMPARTMENTS
Set type: proteins located in a subcellular compartment
Resource: http://compartments.jensenlab.org/

Genes (225):
MASP2 EGFR SMG6 DACH2 EFEMP2 MTREX SPHK2 TP73 LSM7 NAA30 MYC ZNF423 TGFB1 POMC EYA1 MLX EGF NRCAM VAX2 ZCCHC7 KCNQ4 ECE1 MAX SMURF2 CARD16
TBX10 KLHL7-DT CEMIP PRKCZ WHR1 SMAD2 TCAP SPHK1 JTB TERC SPO11 DIS3 SERPINE1 PPIL1 BCL9 MMP23B ETV3 EXOSC1 MLLT11 FCRL4 VAX1 RBBP6 MIA GLI2 SNW1
AKIRIN1 PDCD11 BICC1 GLI3 ODC1 DNTTIP1 WWOX SIPA1 HIF3A EXOSC3 ZMYM2 GPR15 CD3E TRARG1 NCOR1 SKI PAX9 LTN1 OLFM2 HHAT S1PR4 UBE4B ENTREP3 DCUN1D1 TGIF1
SKOR1 JUN SMAD5 MITF LGALS4 SULT2B1 FOXE1 HSA-MIR-127-3P SKIC3 PAX2 PHF10 ARL15 CASZ1 TWIST1 RBM15 FPGS ASB5 SHH SETBP1 NOTCH1 LUZP1 MEOX2 PRDM16 HBS1L TGFBR1
THBS3 RPL24 CAPN15 ERBB2 CHRDL2 MAK16 PAPSS1 NHLH1 THRA ERVW-1 SKIC8 MSX1 NAA38 SOX18 NAA35 TEN1 ZC3H12D MTFP1 IL31 PAK3 SKIC2 EYA2 KIF7 CLPTM1L DSG4
SIX5 JMJD1C GJC2 TRPS1 LHX8 MBTPS1 MTFR1 MYL4 RNF111 SIAH2 STRA6 MRAS GABRD IRGC HRAS KCNAB2 EP300 PMVK SIX3 SMAD3 HES6 PAK1IP1 ST3GAL3 ZEB2 TMPRSS3
ACTA2 PGM2 EXOSC4 MYOD1 ZWINT FBN1 MYB AKAP13 TSKU MYOG SIX1 MSX2 CHST11 RERE UMOD MECP2 TP53 PAX6 GNGT2 CLCNKA CRYBA4 XRN1 KRT74 TFPT S1PR2
KCNK2 HSA-MIR-424-5P HOXC8 PAX3 MEOX1 NUAK1 FCRL5 TGFBR2 ACSM1 TMEM216 AURKA MIDEAS TMPRSS4 SPEN SRC USP42 ABCB10 BBS2 TOM1L2 S100A8 SMURF1 EXOSC10 SUMO2 MSTN SMAD4
LATS2 SKIL IMPACT PFAS SATB2 DACH1 PCSK5 NAA50 ZNF443 ZFYVE9 LRRC2 SLC2A10 SKOR2 ZNF544 SMAD6 HDAC9 DRD4 IRF6 GLI1 MTHFR SMAD7 PHACTR1 MYCL HSA-MIR-155-5P KRT6B
